Set: TUBB4
Species: Homo sapiens
Database: Enrichr library BioPlex 2017
Set type: proteins that physically interact with the named protein or belong to its complex
Resource: http://bioplex.hms.harvard.edu/

Genes (11):
TUBB, CDK13, GLMP, TPSB2, FAS, ICAM1, LRP1, CCNJL, ISLR, IL12RB1, TSPYL6
